# autosomal dominant neurodevelopmental disorder with or without hyperkinetic movements and seizures

Organism: Homo sapiens
Source: Rat Genome Database disease ontology annotations
Evidence codes: IAGP association of genotype and phenotype

An autosomal dominant intellectual developmental disorder characterized by profound developmental delay, severe intellectual disability with absent speech, muscular hypotonia, and a hyperkinetic movement disorder that has material basis in an autosomal dominant mutation of the GRIN1 gene on chromosome 9q34.3.

Genes annotated directly (1):
- GRIN1 (glutamate ionotropic receptor NMDA type subunit 1): IAGP from ClinVar; IAGP from OMIM; IAGP from ClinVar PMID:16199547; 10 more

Identifier: DOID:0070038
Synonyms: autosomal dominant intellectual developmental disorder 8; autosomal dominant mental retardation 8; autosomal dominant non-syndromic intellectual disability 8; GRIN1-related disorder; MRD8; NDHMSD
Parent terms: is a autosomal dominant intellectual developmental disorder
